decreased pancreatic beta cell apoptosis
Mus musculus, Mouse Genome Informatics, Mammalian Phenotype annotations of single-gene genotypes

decrease in the number of pancreatic beta cells undergoing programmed cell death

Identifier: MP:0014118
Synonyms: reduced pancreatic beta cell apoptosis
Parent terms: is a abnormal pancreatic beta cell apoptosis; is a decreased pancreatic islet cell apoptosis

Genes whose perturbation gives this phenotype (1):
- Trib3 (tribbles pseudokinase 3): Trib3<Gt(OST324148)Lex>/Trib3<Gt(OST324148)Lex> PMID:25204656
